# membrane

Organism: Homo sapiens
Source: Harmonizome dataset GeneRIF Biological Term Annotations
Set type: biological term
Association: gene-biological term associations from literature-supported statements describing functions of genes
Measurement: association by literature curation

Double layer of lipid molecules that encloses all cells, and, in eukaryotes, many organelles; may be a single or double lipid bilayer; also includes associated proteins. (Gene Ontology, GO_0016020)

Genes (2216):
AAAS AAK1 ABCA1 ABCA3 ABCA4 ABCB1 ABCB11 ABCB4 ABCB5 ABCB6 ABCB9 ABCC1 ABCC2 ABCC3 ABCC4 ABCC5 ABCC6 ABCE1 ABCG1 ABCG2 ABI1 ABI2 ABL1 ACACA ACAD9
ACAP1 ACBD3 ACE ACE2 ACHE ACKR3 ACSL1 ACSL3 ACTB ACTG1 ACTN1 ACTN2 ACTR2 ACTR3 ADAM10 ADAM17 ADAM9 ADAP1 ADAP2 ADCY2 ADCY4 ADCY8 ADD1 ADGRB1 ADGRG6
ADGRL1 ADIPOR1 ADIPOR2 ADM ADORA2A ADORA2B ADRA1A ADRA1B ADRA2A ADRA2C ADRB2 ADRM1 AFG3L2 AGER AGFG1 AGK AGPAT3 AGRN AGTR1 AGTRAP AHR AIFM3 AIMP1 AJAP1 AK1
AKAP12 AKAP5 AKAP8L AKAP9 AKR1B10 AKR1B15 AKT1 AKT2 AKT3 ALCAM ALDH3B1 ALDOA ALK ALOX15 ALPL ALPP AMBP AMER1 AMFR AMPD3 ANGPT2 ANK2 ANK3 ANKRD30A ANO1
ANO6 ANPEP ANTXR1 ANXA1 ANXA2 ANXA4 ANXA5 ANXA6 ANXA7 AOC3 AP1AR AP1B1 AP1G1 AP1M1 AP1S2 AP2M1 AP3B1 APBA3 APBB1 APBB1IP APC APEX1 APH1A APLP2 APOA1
APOB APOBEC3G APOD APOE APOH APOL1 APP APPL1 APPL2 AQP1 AQP2 AQP3 AQP4 AQP5 AQP8 AQP9 AR ARAF AREG ARF1 ARF3 ARF4 ARF6 ARFGAP2 ARFGEF2
ARFIP2 ARHGAP26 ARHGAP35 ARHGAP5 ARHGDIA ARHGDIB ARHGEF1 ARHGEF7 ARL1 ARL2BP ARL4A ARL4C ARL4D ARL6IP1 ARL6IP5 ARMS2 ARR3 ARRB1 ARRB2 ARRDC3 ARVCF ASAP1 ASAP3 ASIC1 ASIC3
ASIC4 ASPSCR1 ATAD3A ATF2 ATF6 ATG4B ATL1 ATM ATOX1 ATP11B ATP11C ATP12A ATP1A1 ATP1A3 ATP1B1 ATP1B2 ATP1B3 ATP2B1 ATP2B2 ATP2B3 ATP2B4 ATP2C1 ATP5F1A ATP5F1B ATP5F1E
ATP5IF1 ATP6AP2 ATP6V0A2 ATP6V0A4 ATP7A ATP7B ATP8B1 ATR ATRN ATXN1 AUH AVPR1B AVPR2 AZGP1 B3GNT1 B4GALT1 BACE1 BACE2 BAD BAG6 BAIAP2 BAK1 BANF1 BASP1 BAX
BCAP31 BCAR1 BCL2 BCL2A1 BCL2L1 BCL2L11 BCL2L13 BCL3 BDKRB1 BDKRB2 BDNF BECN1 BEST1 BEST4 BET1 BGN BID BIK BIN1 BIRC2 BMP2 BMPR2 BNIP3 BNIP3L BPI
BRAF BRAP BRCA2 BRD4 BSCL2 BSG BSND BST2 BTNL2 BTRC C19orf12 C1QBP C3 C4B C4BPA C5 C5AR1 C5AR2 C6 C6orf89 C7 C8A C8B C8G C9
CA2 CA9 CACNA1A CACNA1C CACNA1D CACNA1E CACNA1G CACNA1H CACNA2D2 CADM4 CALCOCO2 CALCRL CALD1 CALHM1 CALM1 CALR CAMK2B CAMLG CAMP CANX CAPN1 CAPN2 CAPZB CASK CASP12
CASP2 CASP3 CASP7 CASP8 CASP9 CASR CAST CAT CAV1 CAV2 CAV3 CAVIN1 CAVIN2 CBLB CCDC50 CCKBR CCL17 CCL18 CCL2 CCL21 CCL22 CCL23 CCL27 CCL3 CCL4
CCN1 CCN2 CCND1 CCNY CCR2 CCR4 CCR5 CCR7 CCS CD14 CD151 CD177 CD19 CD1A CD1D CD2 CD207 CD209 CD226 CD24 CD247 CD276 CD28 CD2BP2 CD34
CD36 CD38 CD3D CD3E CD3G CD4 CD40 CD40LG CD44 CD46 CD47 CD5 CD55 CD59 CD63 CD69 CD80 CD81 CD82 CD83 CD86 CD9 CD99 CDC42 CDC50A
CDCP1 CDH1 CDH13 CDH17 CDH2 CDH3 CDH5 CDK2 CDK5 CDK5R1 CDK5R2 CDKN1C CDKN2A CDX2 CEACAM1 CEACAM16 CEACAM5 CEACAM6 CEL CELSR1 CENPF CEP164 CEP55 CERK CERS6
CERT1 CFH CFI CFTR CGA CGAS CHAT CHCHD4 CHKB CHMP2A CHMP2B CHMP3 CHN2 CHRM2 CHRM3 CHRNA4 CHRNA7 CHRNB2 CHST14 CHSY3 CKAP4 CKMT1A CKMT2 CLASP1 CLASP2
CLCA1 CLCN1 CLCN2 CLCN3 CLCN4 CLCN6 CLDN1 CLDN2 CLDN4 CLDN7 CLEC1B CLEC4M CLIC1 CLIC3 CLIC4 CLIP1 CLIP3 CLMP CLN3 CLN6 CLNS1A CLTA CLTC CLTRN CMTM7
CNGA1 CNGA3 CNNM4 CNP CNR1 CNST CNTNAP2 COCH COL15A1 COL17A1 COL18A1 COL3A1 COL4A1 COL4A2 COL4A3 COL4A4 COL4A5 COL4A6 COL6A5 COL7A1 COL8A2 COLEC12 COMMD1 COMT COPA
COPB2 COPE CORIN CORO1A CORO1C CORO7 CPE CPT2 CR2 CRB3 CRCP CRELD1 CRHR1 CRIPTO CRK CRP CRTC2 CRYBB1 CRYGS CS CSF2 CSF3R CSMD1 CSNK2A1 CSNK2B
CTBP1 CTDNEP1 CTLA4 CTNNA1 CTNNB1 CTNNBIP1 CTNND1 CTNND2 CTSB CTSD CTSS CTTN CUL5 CX3CL1 CXADR CXCL11 CXCL12 CXCL8 CXCR2 CXCR3 CXCR4 CYB5R3 CYBA CYBB CYCS
CYP21A2 CYP27A1 CYP2C9 CYP2E1 CYP3A4 CYP46A1 CYP51A1 CYSLTR1 CYSLTR2 CYTH2 CYTH3 DAB1 DAB2 DAG1 DAO DAOA DAPK1 DAXX DCC DCD DCN DCTN1 DDHD1 DDIT4 DDR2
DEDD DEFA1 DEFA5 DEFB103B DERL1 DGAT1 DGKA DGKB DGKD DGKE DGKZ DHCR24 DIABLO DIAPH1 DIAPH3 DIO2 DIO3 DIRAS3 DKK1 DLG1 DLG4 DLG5 DLK1 DLL4 DMD
DMTN DNAJB12 DNAJB2 DNAJC10 DNAJC13 DNAJC14 DNAJC15 DNAJC5 DNAJC5B DNM1 DNM1L DNM2 DNM3 DNMT1 DOCK1 DOCK3 DOCK7 DOK1 DOLK DPP4 DRAM1 DRD1 DRD2 DRD3 DSC2
DSG1 DSG2 DSG3 DTNA DUOX2 DUOXA2 DVL1 DYNC1H1 DYNC1I1 DYNLT1 DYSF E2F1 EBAG9 ECE1 ECHS1 ECM1 ECT2 EDN1 EDNRB EEA1 EED EEF1A1 EFHD2 EFNA1 EFNA3
EFNA4 EGF EGFR EHD1 EHD2 EHD3 EHD4 EIF3M ELANE ELMO1 ELMO2 EMC6 EMD EMP3 ENG ENO2 ENOX2 ENPP1 ENTPD1 ENTPD3 EPB41 EPB41L1 EPB41L2 EPB41L3 EPB42
EPCAM EPHA2 EPHB4 EPN1 EPO EPOR ERBB2 ERBB4 ERBIN ERCC6 ERN1 ERN2 ERO1A ERP29 ESPL1 ESR1 ESR2 ESYT1 ESYT2 ESYT3 ETV5 EVPL EXOC2 EXOC5 EXOC7
EXOC8 EXTL3 EZR F10 F13A1 F2 F2R F2RL1 F2RL3 F3 F5 F7 F8 F8A1 F9 FABP3 FADD FAIM2 FAP FAS FASA FASLG FASN FAT1 FBLN1
FBLN5 FBXO31 FCER1A FCER1G FCER2 FCGR1A FCGR2A FCGR2B FCGR3A FCGR3B FCGRT FCHO1 FCRL1 FERMT2 FGA FGF1 FGF12 FGF2 FGF23 FGF7 FGFR3 FGFRL1 FHIT FHL1 FHOD1
FIG4 FIS1 FKBP15 FKBP5 FKBP8 FLNA FLOT1 FLOT2 FLT1 FLT3 FMNL1 FN1 FNBP1 FNBP1L FOLH1 FOLR1 FOS FOSL1 FOXO1 FPGS FPR1 FRAS1 FREM1 FRMD7 FRMPD2
FRMPD4 FRS2 FSHR FURIN FUT3 FXYD2 FXYD5 FYB1 FZD1 FZD5 FZD7 G3BP1 G6PC2 G6PD GABRA1 GABRA4 GABRB3 GABRG2 GAD2 GALNT17 GAPDH GATA1 GATA6 GBF1 GC
GCNT1 GDAP1 GET1 GET3 GET4 GFER GFRA1 GGA1 GGA2 GGA3 GGNBP1 GGT1 GHITM GHR GHRL GIP GIPR GIT1 GIT2 GJA1 GJA5 GJB2 GJB6 GJC1 GJC3
GJD3 GLG1 GLI1 GLP1R GLRA1 GLRX GMCL1 GMIP GMPPB GNA11 GNA12 GNA13 GNAI2 GNAQ GNAS GNB2 GNB3 GNB5 GNGT2 GNPTAB GNRHR GOLGA1 GOLGA2 GOLGA3 GOLGA7
GORASP1 GORASP2 GP1BA GP2 GP5 GP9 GPBAR1 GPC3 GPD1L GPER1 GPIHBP1 GPLD1 GPM6B GPSM1 GPX4 GRAP2 GRB10 GRB2 GRIA4 GRIN2B GRINA GRIP1 GRK2 GRK4 GRK5
GRK6 GRM5 GSK3B GSN GSTT1 GYPB GZMB HACD2 HAS3 HAVCR1 HAX1 HBB HBEGF HCLS1 HCN1 HDAC6 HEBP2 HEG1 HEPH HERC1 HERPUD1 HEXA HEXB HEY1 HEY2
HGF HIF1A HIP1R HJV HK2 HK3 HLA-A HLA-DMA HLA-DMB HLA-DRA HLA-DRB1 HLA-G HM13 HMGB1 HMGCR HMOX1 HMOX2 HNRNPK HOMER3 HOOK1 HP HPCAL1 HPN HPSE HRAS
HRH1 HSP90AA1 HSP90AB1 HSP90B1 HSPA13 HSPA1A HSPA4 HSPA5 HSPA8 HSPB8 HSPD1 HTATIP2 HTR1A HTR2C HTR3A HTR3B HTR5A HTR7 HTRA1 HTT HUWE1 HVCN1 IAPP ICAM1 ICMT
ICOSLG IFITM3 IFNA2 IFNB1 IFNG IFNGR1 IFNGR2 IFT20 IFT25 IGF1 IGF1R IGF2 IGF2R IGFBP6 IGSF8 IKBKE IKBKG IL10RA IL13 IL13RA2 IL15RA IL17A IL17F IL17RA IL1B
IL1R1 IL1RN IL2 IL21 IL21R IL2RA IL2RB IL2RG IL32 IL4 IL5RA IL6 IL6R IL6ST IL7 IL7R ILK INHBA INPP5D INPP5K INPPL1 INS INSIG1 INSIG2 INSR
IQGAP1 IRF1 IRF7 IRS1 IRS4 ITCH ITGA1 ITGA2 ITGA2B ITGA3 ITGA5 ITGA6 ITGAL ITGAM ITGAV ITGB1 ITGB2 ITGB3 ITGB4 ITK ITPR1 ITSN1 ITSN2 JAK1 JAK2
JKAMP JUN JUND JUP KALRN KANK1 KATNA1 KAZN KCNA1 KCNA3 KCNA5 KCND3 KCNE1 KCNE2 KCNH2 KCNIP1 KCNJ10 KCNJ12 KCNJ2 KCNJ3 KCNJ5 KCNJ6 KCNK1 KCNK18 KCNK2
KCNK3 KCNK5 KCNK6 KCNK9 KCNMA1 KCNMB1 KCNN2 KCNN3 KCNN4 KCNQ1 KCNQ2 KCNQ3 KCNV2 KDR KDSR KEL KIDINS220 KIF21A KIF2A KIF3B KIF5B KIR2DL1 KIR2DL4 KIRREL1 KISS1R
KIT KL KLC2 KLK3 KLRK1 KPNA2 KPNB1 KRAS KRIT1 KRT18 KRT7 KRT8 KSR1 KTN1 LACRT LAMA1 LAMA2 LAMA3 LAMA5 LAMB2 LAMB3 LAMC1 LAMC2 LAMC3 LAMP1
LAMP2 LAMTOR1 LAPTM4B LAT LAX1 LBP LBR LCK LCMT1 LCP2 LDHA LDLR LDLRAP1 LEMD3 LEP LEPR LETM1 LGALS13 LGALS3 LGALS9 LGI4 LGR5 LHCGR LILRA4 LILRB4
LIMK1 LIN7B LMBR1L LMBRD1 LMNA LMNB1 LMTK2 LMX1B LNPEP LONP1 LPA LPAR1 LPCAT1 LPCAT2 LPCAT3 LPIN1 LPL LRIG1 LRP1 LRP6 LRRC8A LRRK2 LRSAM1 LSAMP LSS
LTB LTF LVRN LY96 LYN LYPD6 LYPLA1 LYVE1 M6PR MACF1 MAGEA12 MAGI1 MAL MAL2 MANEA MANF MAOA MAP1B MAP1LC3A MAP2K2 MAP3K11 MAP3K7 MAPK1 MAPK14 MAPK3
MAPK8 MAPK8IP1 MAPK8IP3 MAPT MARCHF5 MARCKS MARK2 MARVELD1 MATN2 MAVS MB MBP MC1R MC2R MCAM MCL1 MCOLN1 MCOLN3 MCTP1 MCTP2 MCU MDK MECP2 MEF2A MEF2B
MEF2C MEN1 MERTK MET MFF MFN1 MFN2 MFRP MFSD2A MGAT5 MGLL MIA MICALL1 MICU1 MIEF1 MIEF2 MIP MIR155 MIR21 MIR210 MIR7-1 MKI67 MKKS MLC1 MLKL
MLST8 MME MMEL1 MMP1 MMP12 MMP13 MMP14 MMP17 MMP2 MMP23B MMP24 MMP25 MMP27 MMP7 MMP9 MON2 MPL MPP1 MPV17 MRAP MS4A1 MSLN MSN MT-ATP6 MT-TL2
MT2A MTARC1 MTCH1 MTDH MTM1 MTOR MTSS1 MTSS2 MUC1 MUC16 MUC17 MUC2 MUC5AC MUC6 MUSK MYC MYCBP MYD88 MYH9 MYLIP MYLK MYO10 MYO1A MYO1G MYO5A
MYO5B MYO6 MYO7A MYOF MYOG MYRIP NAMPT NAT10 NCAM1 NCF1 NCF1C NCF2 NCF4 NCK1 NCSTN NDE1 NDEL1 NDFIP1 NDFIP2 NDRG1 NDST1 NDUFA9 NEDD4 NEDD4L NEDD9
NEO1 NEU1 NEU3 NEWENTRY NF1 NF2 NFE2L2 NFKB1 NFX1 NGF NGFR NHERF1 NHERF2 NID1 NID2 NIPSNAP1 NKD2 NKPD1 NLRP3 NME1 NME2 NME4 NMT1 NNT NOD1
NOD2 NOS2 NOS3 NOTCH1 NOX1 NOX3 NOX4 NOX5 NOXO1 NPC1 NPC1L1 NPC2 NPHS1 NPHS2 NPM1 NPR1 NPSA NPTN NPY1R NPY2R NQO1 NR1H4 NR1I2 NR1I3 NR2C2
NR3C2 NRAS NRG1 NRM NSF NT5E NTN1 NTRK1 NTSR1 NUCLEOLIN NUMA1 NUP155 NUP160 NUP210 NUP85 OCRL OLIG1 OLIG2 OLR1 OMA1 OPA1 OPRD1 OPRK1 OPRM1 OPTN
ORAI1 OSBP OSBPL1A OSBPL2 OTOF OXT OXTR P2RX3 P2RX4 P2RX7 P2RY1 P2RY2 PACS2 PACSIN1 PACSIN2 PADI4 PAEP PAFAH1B1 PAG1 PAK1 PALLD PALS1 PANX1 PANX3 PAQR5
PAQR7 PAQR8 PARL PAWR PAX2 PCSK1 PCSK5 PDCD4 PDCD6IP PDE4A PDE4D PDE6D PDGFRA PDIA3 PDIA6 PDPK1 PDYN PDZD2 PDZK1 PEA15 PECAM1 PEMT PERP PEX11A PEX11B
PEX11G PEX14 PEX16 PEX19 PEX3 PEX5 PF4 PGAM5 PGAP1 PGR PGRMC1 PHB1 PHB2 PHLDA3 PHLPP1 PI4K2A PI4KA PI4KB PIANP PICALM PICK1 PIK3C2A PIK3C3 PIK3CA PIK3CG
PIK3IP1 PIK3R1 PIK3R5 PIKFYVE PILRA PINK1 PIP5K1A PITPNA PITPNC1 PITPNM1 PKD1 PKD2 PKHD1 PKMYT1 PKP1 PLA1A PLA2G10 PLA2G2A PLA2G4A PLA2G4C PLA2G6 PLAAT4 PLAC1 PLAU PLAUR
PLCB1 PLCB2 PLCB4 PLCE1 PLCG1 PLD1 PLD2 PLEKHA8 PLEKHB2 PLEKHG4 PLEKHG5 PLEKHM1 PLEKHO1 PLG PLIN4 PLPP1 PLSCR1 PMEL PML PMP2 PMP22 PNPLA2 PNPLA6 PODXL POM121
PON2 POR PPARA PPARG PPIP5K1 PPL PPM1L PPP1CA PPP1CB PPP1R14B PPP1R15A PPP2R5D PRAF2 PRAM1 PRDX2 PRDX3 PRDX6 PREX1 PRF1 PRIMA1 PRKAA1 PRKACA PRKACB PRKAR2A PRKCA
PRKCB PRKCD PRKCE PRKCG PRKCQ PRKCZ PRKD1 PRKD2 PRKD3 PRKG1 PRKN PRND PRNP PROC PROM1 PROS1 PRTN3 PSAP PSCA PSEN1 PSENEN PSMG1 PTAFR PTCH1 PTEN
PTGIR PTGS2 PTH1R PTK2 PTK2B PTK6 PTK7 PTMA PTPN1 PTPN11 PTPRC PTPRJ PTPRN2 PTTG1 PTX3 PXN RAB10 RAB11A RAB11B RAB11FIP1 RAB11FIP2 RAB13 RAB14 RAB18 RAB1A
RAB21 RAB22A RAB27A RAB27B RAB35 RAB3A RAB43 RAB4A RAB5A RAB5B RAB6A RAB7A RAB8A RAB9A RABGEF1 RAC1 RAC2 RACGAP1 RACK1 RAF1 RALA RALB RALBP1 RAMP2 RAMP3
RANBP2 RANGRF RAP1A RAP1B RAP2A RAPGEF3 RAPGEF4 RAPSN RARA RASA2 RASA3 RASA4 RASD1 RASGRF2 RASSF1 RASSF5 RB1 RBPJ RBSN RCE1 RCVRN RDX REEP1 REG3A RELA
RELT REM1 REST RET RETN RGCC RGR RGS1 RGS10 RGS2 RGS4 RGS7 RGS9 RHAG RHBG RHCE RHCG RHO RHOA RHOB RHOBTB2 RHOQ RHOT1 RHOU RHOXF2
RIC3 RIC8A RIC8B RIGI RIMS2 RIN1 RIN3 RIPK2 RIPK3 RNASE1 RNASE3 RNASE7 RNF11 RNF115 RNF126 RNF128 RNF139 RNF41 RNF43 RNF5 ROCK1 ROCK2 ROR2 RP2 RPE65
RPS6KB1 RPS6KC1 RPTOR RRAS RRP1B RS1 RSAD2 RTKN RTN2 RTN3 RUBCN RUNX1 RUNX2 RXRA RYR1 RYR2 S100A10 S100A14 S100A4 S100A8 S100A9 S100B S1PR1 S1PR2 S1PR3
SACK1B SAR1A SBDS SCAMP2 SCAMP3 SCAP SCARB1 SCN1A SCN1B SCN2A SCN5A SCN9A SCNN1A SCNN1B SCNN1G SCP2 SCRIB SDC1 SDC2 SDC4 SDCBP SEC16A SEC22B SEC23A SEC61A1
SELE SELENOS SELL SELPLG SEMA3F SEMG1 SEMG2 SERBP1 SERPINE1 SERPINF2 SERPING1 SET SFTPA1 SFTPA2 SFTPC SGCB SGCD SGCE SGK1 SGK3 SGMS1 SGMS2 SGPP1 SH3BP1 SH3GLB1
SH3KBP1 SH3TC2 SHANK2 SHBG SHC1 SHH SHOC2 SIGMAR1 SIPA1 SIRPA SIRT1 SIRT3 SIVA1 SKAP1 SKP2 SLAMF1 SLC10A1 SLC10A2 SLC11A2 SLC12A1 SLC12A2 SLC12A3 SLC12A4 SLC12A5 SLC12A6
SLC12A7 SLC13A3 SLC16A1 SLC16A2 SLC16A4 SLC17A5 SLC18A1 SLC19A1 SLC19A2 SLC1A1 SLC1A2 SLC1A3 SLC20A1 SLC22A1 SLC22A11 SLC22A12 SLC22A13 SLC22A2 SLC22A4 SLC22A5 SLC22A6 SLC23A1 SLC23A2 SLC24A3 SLC25A15
SLC25A17 SLC25A19 SLC25A27 SLC25A4 SLC26A3 SLC26A4 SLC26A5 SLC27A4 SLC28A1 SLC28A3 SLC29A1 SLC29A2 SLC2A1 SLC2A12 SLC2A2 SLC2A3 SLC2A4 SLC2A5 SLC2A9 SLC30A1 SLC30A2 SLC30A4 SLC30A5 SLC31A1 SLC31A2
SLC33A1 SLC34A1 SLC36A1 SLC37A4 SLC38A4 SLC39A1 SLC39A14 SLC39A6 SLC3A1 SLC3A2 SLC40A1 SLC45A2 SLC46A1 SLC4A1 SLC4A1AP SLC4A4 SLC4A7 SLC51A SLC51B SLC5A1 SLC5A4 SLC5A5 SLC5A6 SLC5A8 SLC6A11
SLC6A12 SLC6A19 SLC6A3 SLC6A4 SLC6A6 SLC6A9 SLC7A11 SLC7A3 SLC7A4 SLC7A9 SLC8A1 SLC8A2 SLC8A3 SLC9A1 SLC9A3 SLC9A6 SLC9A7 SLC9A8 SLC9A9 SLCO1A2 SLCO1B1 SLCO1B3 SLCO2B1 SMAD1 SMAD4
SMAD7 SMDT1 SMO SMPD1 SMPD2 SMPD3 SMURF1 SNAI1 SNAP23 SNAP25 SNAP29 SNAPIN SNCA SNCB SNTG1 SNTN SNW1 SNX1 SNX10 SNX18 SNX2 SNX27 SNX4 SNX5 SNX9
SOAT1 SOCS2 SOCS3 SOD1 SORBS1 SORBS2 SORBS3 SORT1 SOS1 SPACA1 SPACA3 SPACA4 SPARC SPAST SPATA18 SPATA4 SPG7 SPHK1 SPHK2 SPN SPP1 SPPL3 SPRED1 SPRY2 SPTA1
SPTB SPTBN1 SPTBN2 SRC SRCIN1 SREBF1 SREBF2 SRGAP2 SRI SSB SSH1 SST SSTR5 ST3GAL5 ST6GAL1 STAMBP STAMBPL1 STAR STARD3 STARD3NL STARD4 STARD7 STAT1 STAT2 STAT3
STAT5A STAT5B STEAP1 STEAP3 STIM1 STK38 STOM STOML1 STOML2 STS STX12 STX18 STX1A STX2 STX3 STX4 STX6 STX7 STXBP1 STXBP2 STYXL1 SULF2 SUMF1 SUMO1 SUN1
SUN2 SVIL SWAP70 SYK SYNE1 SYNE2 SYT1 SYT7 SYTL1 SYTL2 SYTL4 SYVN1 TAB2 TAC1 TAC3 TACR1 TACR2 TAMALIN TAP1 TAP2 TAPBP TARDBP TAS1R2 TAS1R3 TAX1BP1
TAX1BP3 TBC1D10A TBC1D3 TBC1D4 TBC1D5 TBCE TBXA2R TCF7L2 TCL1A TCP1 TEC TECTA TECTB TERF2 TERF2IP TERT TEX101 TF TFAP2A TFEB TFF1 TFF3 TFPI TFR2 TFRC
TG TGFB1 TGFB1I1 TGFBI TGFBR2 TGFBR3 TGM2 TGOLN2 THBS1 THEM4 THOP1 THRB TIAM1 TICAM2 TIMM8A TIMP2 TIMP3 TIRAP TJP1 TLN1 TLR1 TLR2 TLR4 TLR5 TLR7
TLR9 TM4SF1 TM4SF4 TMBIM1 TMBIM4 TMBIM6 TMED7 TMEM126A TMEM14A TMEM18 TMEM198 TMEM201 TMEM43 TMEM47 TMEM8B TMPRSS4 TMPRSS6 TMX1 TMX2 TNF TNFRSF10A TNFRSF10B TNFRSF10C TNFRSF10D TNFRSF12A
TNFRSF17 TNFRSF1A TNFRSF1B TNFRSF21 TNFSF10 TNFSF11 TNFSF12 TNFSF13 TNFSF13B TNFSF14 TNKS TOLLIP TOM1 TOMM22 TOR1A TOR1AIP1 TOR1B TP53 TP53BP2 TP63 TP73 TPCN1 TPD52 TPO TPSAB1
TPT1 TRA TRAF2 TRAF3 TRAF6 TRAPPC11 TRAPPC9 TRAT1 TRHR TRIM21 TRIM22 TRIM5 TRIM72 TRPC1 TRPC3 TRPC5 TRPC6 TRPM1 TRPM2 TRPM4 TRPM6 TRPM7 TRPM8 TRPV1 TRPV2
TRPV4 TRPV5 TRPV6 TSG101 TSHR TSPAN1 TSPAN8 TSPO TTPA TTR TTYH2 TWIST1 TXN2 TXNRD1 TYMP TYR TYROBP UBE2N UBL4A UBQLN1 UBXN6 UCN2 UCP2 UCP3 UGT1A1
UGT1A6 UMOD UNC13D UPK1B UPRT UQCRFS1 USH2A USO1 USP17L9P USP19 USP4 USP9X VAC14 VAMP1 VAMP2 VAMP3 VAMP4 VAMP7 VANGL1 VANGL2 VAPA VAPB VASP VAV1 VCL
VCP VCPIP1 VDAC1 VDAC2 VDR VEGFA VEGFD VHL VIM VIP VIPR1 VKORC1 VMP1 VPS26A VPS29 VPS33B VPS35 VPS41 VPS4A VPS4B VSNL1 VTCN1 VTN VWF WAS
WASF1 WASF2 WASHC1 WASHC4 WASHC5 WASL WDR1 WDR26 WHAMM WIPF1 WIPI1 WIPI2 WLS WNK3 WNK4 WNT1 WNT2 WNT3A WT1 WTIP XBP1 XIAP XKR8 YAP1 YIPF5
YWHAE YWHAG YWHAQ YWHAZ ZAP70 ZDHHC17 ZDHHC2 ZDHHC21 ZDHHC3 ZDHHC5 ZDHHC7 ZFAND2B ZFYVE27 ZNF205 ZNF592 ZW10
